Relations of Homo sapiens EBF4 in curated interaction databases, through Pathway Commons

EBF4 interacts with APP (BioGRID) [PMID 21832049]; CDK6 (IntAct/BioGRID) [PMID 22094256]; LNX1 (BioGRID) [PMID 22087225]; PKM (IntAct) [PMID 24606918]; RIGI (BioGRID) [PMID 32513696].